Organism: Homo sapiens
Source: Probes & Drugs

Targets (14):
- FGFR3 (fibroblast growth factor receptor 3): biochemical pActivity 6.4
- LCK (LCK proto-oncogene, Src family tyrosine kinase): biochemical pActivity 6.4
- TEK (TEK receptor tyrosine kinase): biochemical pActivity 6.7
- LYN (LYN proto-oncogene, Src family tyrosine kinase): biochemical pActivity 6.4
- KIT (KIT proto-oncogene, receptor tyrosine kinase): cellular pActivity 8.4
- JAK3 (Janus kinase 3): biochemical pActivity 6.55
- SRC (SRC proto-oncogene, non-receptor tyrosine kinase): biochemical pActivity 6.11
- AXL (AXL receptor tyrosine kinase): biochemical pActivity 7.4
- KARS1 (lysyl-tRNA synthetase 1): biochemical pActivity 6.66
- FLT3 (fms related receptor tyrosine kinase 3): biochemical pActivity 9.24; cellular pActivity 9.14
- PDGFRB (platelet derived growth factor receptor beta): biochemical pActivity 6.7
- ABL1 (ABL proto-oncogene 1, non-receptor tyrosine kinase): biochemical pActivity 6.4
- KDR (kinase insert domain receptor): biochemical pActivity 7.07
- MET (MET proto-oncogene, receptor tyrosine kinase): biochemical pActivity 6.89

Compound: PD201588
